# PMC6135898-mmc2.xlsx-DE Genes In SF And E8 2Lines-36 Genes Up-Regulated In WAB0450 SF

Organism: Homo sapiens
Source: Enrichr library Rummagene signatures
Set type: gene sets mined from supplementary tables of open-access papers
Resource: https://rummagene.com/

Labelled up (26):
ADAM23 B3GNT9 CENPB CFAP90 CHST13 ERAP1 FAM124B FHIP2B IFT140 ITPRIP KCNE5 KCNH8 LYPD1 PRKCQ PRRT1 PTPN5 SIX6 SLC25A27 SLC52A3 SOD3 SPINK5 STAT2 STPG1 UCN UPK1B
WWP2

Study: PMC6135898
